microRNA set: Basigin interactions
Species: Homo sapiens
Database: miEAA, miRPathDB Reactome mature

microRNAs (9):
hsa-miR-223-3p, hsa-miR-29a-3p, hsa-miR-29b-3p, hsa-miR-29c-3p, hsa-miR-4471, hsa-miR-4697-3p, hsa-miR-647, hsa-miR-7160-3p, hsa-miR-8059
